Organism: Homo sapiens
Source: Enrichr library BioPlex 2017
Set type: proteins that physically interact with the named protein or belong to its complex
Resource: http://bioplex.hms.harvard.edu/

Genes (12):
- CLINT1 (clathrin interactor 1)
- SLC60A1 (solute carrier family 60 member 1)
- SLC2A14 (solute carrier family 2 member 14)
- SLC2A12 (solute carrier family 2 member 12)
- SLC22A12 (solute carrier family 22 member 12)
- CDIPT (CDP-diacylglycerol--inositol 3-phosphatidyltransferase)
- STAMBPL1 (STAM binding protein like 1)
- SLC5A8 (solute carrier family 5 member 8)
- CELF5 (CUGBP Elav-like family member 5)
- SLC2A4 (solute carrier family 2 member 4)
- MFSD11 (major facilitator superfamily domain containing 11)
- SLC25A11 (solute carrier family 25 member 11)

Gene list: SMAP2
